Organism: Caenorhabditis elegans
Source: WormEnrichr library Coexpression Predicted GO Biological Process 2018
Set type: genes predicted for the term from their co-expression with genes already linked to it

Genes (87):
- ani-1 (Anillin-like protein 1)
- apc-17 (Anaphase-promoting complex subunit 1)
- apr-1 (Adenomatous polyposis coli protein;Adenomatous polyposis coli protein-related protein 1)
- arid-1 (AT-rich interactive domain-containing protein arid-1)
- athp-2 (Bromodomain adjacent to zinc finger domain protein 1A)
- atm-1 (Serine/threonine-protein kinase ATM)
- cam-1 (Tyrosine-protein kinase receptor cam-1)
- cbp-1 (Protein cbp-1)
- cdh-4 (Cadherin-4)
- ctf-4 (WDHD1/CFT4 second beta-propeller domain-containing protein)
- cyk-4 (Rac GTPase-activating protein 1)
- daf-15 (Raptor N-terminal CASPase-like domain-containing protein)
- dcap-2 (m7GpppN-mRNA hydrolase dcap-2)
- dpy-28 (Condensin complex subunit 1)
- dsh-2 (DiSHevelled related)
- efl-1 (E2F/DP family winged-helix DNA-binding domain-containing protein)
- emb-5 (Suppressor of Ty 6 homolog)
- ergo-1 (Piwi domain-containing protein;Piwi-like protein ergo-1)
- evl-14 (Cnd1 domain-containing protein)
- fcd-2 (FANCD2)
- glp-1 (glp-1/Notch intracellular domain)
- gon-4 (GON-4-like protein)
- hcp-1 (HoloCentric chromosome binding Protein)
- hcp-6 (Condensin-2 complex subunit hcp-6)
- him-1 (Structural maintenance of chromosomes protein 1)
- hsr-9 (Protein hsr-9)
- icp-1 (Inner centromere protein ARK-binding domain-containing protein)
- isw-1 (Chromatin-remodeling complex ATPase chain isw-1)
- jmjd-2 (Lysine-specific demethylase 4)
- kin-4 (non-specific serine/threonine protein kinase)
- lat-1 (Latrophilin-like protein 1)
- let-418 (Protein let-418)
- let-526 (ARID domain-containing protein)
- let-711 (CCR4-NOT transcription complex subunit let-711)
- let-765 (Protein strawberry notch homolog)
- lex-1 (Tat-binding homolog 7)
- lin-13 (Zinc finger protein lin-13)
- lin-36 (Protein lin-36)
- mcd-1 (Modifier of cell death)
- mcm-7 (DNA replication licensing factor MCM7)
- mel-28 (Protein mel-28)
- mes-4 (Histone-lysine N-methyltransferase mes-4)
- mig-5 (Segment polarity protein dishevelled homolog mig-5)
- nmy-2 (Myosin-11)
- npp-10 (Nuclear pore complex protein Nup98)
- npp-21 (TPR_MLP1_2 domain-containing protein)
- npp-3 (Nuclear Pore complex Protein)
- npp-7 (RanBP2-type domain-containing protein)
- npp-8 (Nucleoporin Nup133/Nup155-like C-terminal domain-containing protein;Nucleoporin Nup133/Nup155-like N-terminal domain-containing protein;Nucleoporin_N domain-containing protein)
- patr-1 (Protein PAT1 homolog 1)
- pbrm-1 (Bromo domain-containing protein;HMG box domain-containing protein)
- phf-10 (PHD finger protein 10;PHD-type domain-containing protein)
- pig-1 (Maternal embryonic leucine zipper kinase)
- plk-1 (Serine/threonine-protein kinase plk-1)
- pole-1 (DNA polymerase epsilon catalytic subunit)
- pqe-1 (Putative RNA exonuclease pqe-1)
- prp-8 (Pre-mRNA-splicing factor 8 homolog)
- rbr-2 (Lysine-specific demethylase rbr-2)
- rcor-1 (REST corepressor rcor-1)
- rict-1 (RICTOR_N domain-containing protein;Rapamycin-insensitive companion of mTOR domain-containing protein)
- scc-1 (Sister chromatid cohesion protein 1)
- scc-3 (Cohesin subunit scc-3)
- sdc-1 (C2H2-type domain-containing protein;Zinc finger protein sdc-1)
- set-16 (PHD-type domain-containing protein)
- sftb-1 (Splicing factor 3B subunit 1 domain-containing protein)
- sin-3 (Paired amphipathic helix protein sin-3)
- smc-4 (Structural maintenance of chromosomes protein 4)
- snrp-200 (U5 small nuclear ribonucleoprotein 200 kDa helicase)
- spat-3 (E3 ubiquitin-protein ligase RING2 homolog spat-3)
- spr-5 (Lysine-specific histone demethylase 1)
- ssl-1 (Helicase ssl-1)
- sup-17 (Disintegrin and metalloproteinase domain-containing protein 10 homolog)
- sur-2 (Mediator of RNA polymerase II transcription subunit 23)
- taf-1 (Bromo domain-containing protein;Transcription initiation factor TFIID subunit 1)
- tam-1 (RING-type domain-containing protein)
- tim-1 (Protein timeless homolog)
- tlk-1 (Protein kinase domain-containing protein;Serine/threonine-protein kinase tousled-like 1)
- top-2 (DNA topoisomerase 2 top-2)
- trr-1 (Transcription-associated protein 1)
- ubr-5 (E3 ubiquitin-protein ligase UBR5)
- unc-40 (Netrin receptor unc-40)
- unc-71 (Disintegrin and metalloproteinase domain-containing protein unc-71)
- vab-1 (Ephrin receptor 1)
- wnk-1 (Serine/threonine-protein kinase WNK)
- xpo-1 (Exportin-1 C-terminal domain-containing protein;Importin N-terminal domain-containing protein)
- zen-4 (Kinesin-like protein)
- zyg-9 (Zygote defective protein 9)

Gene list: regulation of gastrulation (GO:0010470)
